# regulation of urine volume

Organism: Mus musculus
Source: Gene Ontology annotations
Aspect: biological process
Evidence codes: IBA biological aspect of ancestor; IDA direct assay; IEA electronic annotation; IMP mutant phenotype; ISO sequence orthology

Any process that modulates the amount of urine excreted from the body over a unit of time.

Genes annotated directly (5):
- Adm2 (adrenomedullin 2): involved in, IBA
- Umod (uromodulin): acts upstream of or within, IMP PMID:29145399; IMP PMID:29357410
- Trpv5 (transient receptor potential cation channel, subfamily V, member 5): involved in, IMP PMID:14679186
- Akr1b1 (aldo-keto reductase family 1 member B): acts upstream of or within, IDA PMID:16449351; IMP PMID:16449351
- Adm (adrenomedullin): involved in, IBA; IEA; ISO

Further genes annotated to more specific terms (26):
Adcy6, Adora2a, Adrb1, Adrb2, Avpr2, Btc, Drd2, Edn1, Ednrb, Gnai2, Has2, Hyal2, Inpp5k, Mllt6, Nfat5, Nppb, Npr3, Oprl1, Oxt, Ptger3, Ptger4, Slc4a1, Slc5a2, Trpv1, Uts2,
Uts2r

Identifier: GO:0035809
Synonyms: regulation of urinary volume; regulation of urine flow
Parent terms: is a renal system process; is a regulation of body fluid levels
Child terms with annotated genes: positive regulation of urine volume (15); negative regulation of urine volume (11)
